Organism: Homo sapiens
Source: miEAA, miRTarBase mature

microRNAs (24):
- hsa-miR-1275
- hsa-miR-4271
- hsa-miR-4723-5p
- hsa-miR-4498
- hsa-miR-637
- hsa-miR-4525
- hsa-miR-4492
- hsa-miR-6793-3p
- hsa-miR-335-5p
- hsa-miR-4665-5p
- hsa-miR-6870-5p
- hsa-miR-762
- hsa-miR-4725-3p
- hsa-miR-6085
- hsa-miR-6780b-5p
- hsa-miR-4505
- hsa-miR-5787
- hsa-miR-4731-5p
- hsa-miR-361-3p
- hsa-miR-7111-5p
- hsa-miR-5001-5p
- hsa-miR-625-5p
- hsa-miR-5010-5p
- hsa-miR-5698

microRNA set: RTBDN
